# positive regulation of membrane permeability

Organism: Caenorhabditis elegans
Source: Gene Ontology annotations
Aspect: biological process
Evidence codes: IMP mutant phenotype

Any process that activates or increases the frequency, rate or extent of the passage or uptake of molecules by a membrane.

Genes annotated directly (1):
- let-4 (Leucine-rich repeat-containing protein let-4): involved in, IMP PMID:27482894

Further genes annotated to more specific terms (1):
miro-1

Identifier: GO:1905710
Parent terms: is a regulation of membrane permeability
Child terms with annotated genes: positive regulation of mitochondrial membrane permeability (1)
